Term: serine deficiency
Species: Homo sapiens
Database: DISEASES (Jensen lab), knowledge channel; confidence from 1 to 5
Description: An amino acid metabolic disorder that has material basis in defects in the biosynthesis of the amino acid L-serine.
Identifier: DOID:0050721
Synonyms: neurometabolic disorder due to serine deficiency
Parent terms: is a amino acid metabolic disorder
Child terms with annotated genes: PHGDH deficiency (1)

Genes annotated directly (1):
- PHGDH (phosphoglycerate dehydrogenase): confidence 5, MedlinePlus
